RNA 2'-O-methyltransferase activity (GO:0062105)
Homo sapiens, miEAA, GO Annotations indirect mature

microRNAs (33):
- hsa-miR-1265
- hsa-miR-1343-5p
- hsa-miR-149-3p
- hsa-miR-2392
- hsa-miR-27a-5p
- hsa-miR-3150a-3p
- hsa-miR-3158-3p
- hsa-miR-3175
- hsa-miR-330-5p
- hsa-miR-4651
- hsa-miR-4720-3p
- hsa-miR-4721
- hsa-miR-4728-5p
- hsa-miR-491-5p
- hsa-miR-506-5p
- hsa-miR-608
- hsa-miR-6751-5p
- hsa-miR-6752-5p
- hsa-miR-6756-5p
- hsa-miR-6763-5p
- hsa-miR-6766-5p
- hsa-miR-6769b-5p
- hsa-miR-6785-5p
- hsa-miR-6803-5p
- hsa-miR-6825-5p
- hsa-miR-6835-5p
- hsa-miR-6842-5p
- hsa-miR-6883-5p
- hsa-miR-7110-5p
- hsa-miR-873-5p
- hsa-miR-892c-5p
- hsa-miR-92a-2-5p
- hsa-miR-939-5p
